Transcription factor: DLX5 (distal-less homeobox 5)
Species: Homo sapiens
Database: ChEA3 tissue library, cervix
Content: genes co-expressed with the factor in samples of this tissue

Co-expressed genes (300):
ARMCX2, COL3A1, GGT7, ADGRL2, HTR2C, FAM133A, LSS, FAM13C, NXPH2, ROBO2, MFAP2, ZNF503, FRAS1, RP1-290F12.3, CERK, CACNA2D1, FBXO32, C6, TUB, NELL2, SLC10A4, TBX15, HTRA1, RP11-686D22.10, HMX2,
CHST8, CNR1, PROC, SHISA3, PLCXD3, NKX3-2, NKAIN3, RP11-434H6.2, LHX9, ZAR1, EDIL3, CDH2, EN1, NKAIN2, YAP1P1, NAP1L5, TNFRSF11B, PGD, AZIN2, SPINK6, IGSF10, TMEFF2, TRPC3, MEIS3P1, ANO3,
KHDRBS3, SLC35D3, MRC2, FSTL1, FZD1, SLCO1B1, ZC4H2, APBB1, PRUNE2, ADRA2A, SLC44A5, DTX3, GRM8, LAMA4, NFATC4, ITGA11, ACAT2, DPY19L2P4, PRR9, GABRB1, SMARCA1, EPHA3, FADS2, ADAMTS3, PTX4,
HSPA8P4, RP11-411B10.4, GABRG2, SERPINE2, EPHX1, RP11-1267H10.2, SCARA3, CH17-8C20.4, RP11-144O23.8, ECE1, RP1-85D24.3, NAT14, CA12, TNFRSF19, MAP1LC3A, COL4A4, GULP1, ARSB, CLEC2L, GAS1, AFP, RP11-363I22.3, ADAM12, MEGF9, AGTR1,
PDX1, SASH1, TADA3, NID1, RP11-599B13.6, MAP7D2, IKBKGP1, AC009963.3, ZNF781, ACLY, P3H3, INSIG1, TSHZ1, TSSK5P, POU3F3, AC124312.1, COL5A1, GLI3, DPYSL3, SC5D, SCD, RP11-629O1.4, CTNNB1, MAP1B, ZNF428,
NR2F1, CDKN2C, PGRMC2, KLHDC8B, BMF, MXD4, RPS6KA2, DPY19L1, BMPER, RP11-439M15.1, RP11-341D18.5, CYP51A1, ITM2C, GALNT1, LDOC1, SSC5D, SLAIN1, SEMA3C, COL4A3, RP11-302K17.4, SLC2A12, PGRMC1, CTC-295J13.3, SESN3, HMX3,
SV2A, TSPAN3, IRS1, PCDHAC2, CLIP4, PLA2R1, FDPS, ATP8B2, NKX6-1, CLCN3, PITX2, FAM171A1, GNAI2, MAP3K3, MKX, COPZ2, DIPK2A, EVA1B, CLIC4, GGT4P, STAC2, PRELID3BP8, SREBF2, GNG11, AKR1C2,
TMEM74, AKR1C4, PABPC4L, ANOS1, PTPN13, ZNF703, PCDH7, KCNT2, AC013264.1, ZSWIM2, HS3ST5, ACAP3, AXIN2, PCDHB10, CRLF1, ITGA7, SPSB1, NFIX, CT47A11, PCDHB4, INAFM1, ADAM23, FLNA, FBN1, ATXN10,
C5orf46, PIK3R3, AUTS2, RP11-578O24.2, ATP9A, PELI2, RP11-361F15.5, KCTD17, CDCA4P1, FAM43B, CRTAC1, CTBP2P4, RP11-72M10.4, ARMCX3, FNDC1, SLC4A4, NMU, CIC, MICAL1, PBXIP1, CCDC185, ZNF532, ACKR3, H2AZ2, LRIG1,
FAM89B, SHISAL1, DPY19L2, TUSC1, MRPS36P2, PRDM6, GPC1, CTBP1, DCBLD1, LMO4, PRMT2, SHISA4, SCX, MRAP2, HS6ST3, TAS2R10, CTTNBP2, MEF2A, CSDC2, FAT4, CNTNAP1, BX842568.4, SLC16A9, ATP13A2, TLN1,
TGFB1I1, VGLL4, SNX12, C1orf21, FLNC, ANO10, ABL1, GLIS1, TWIST1, RP11-744J10.2, PRXL2B, GOLIM4, SPINK13, WNT5B, RP11-434D2.10, SUSD5, FBXL3, DBX2, IDI1, RAPGEF1, PTMS, RP11-347H15.3, AC006987.6, SPOCK3, CBLB,
NQO1, INSM1, ERVV-2, ARB2A, NDNF, RP11-125O5.2, RP11-255H23.5, NOX1, PIP4K2B, PCDHGB1, SLC9A6, ADAMTS10, RUNDC3B, CTD-2027I19.2, DHCR7, CALU, C1QTNF3, NACC2, NHERF2, COX4I1P2, AC087350.1, RP11-527L4.9, HDAC5, KLHL1, TSPY5P
